# HUSH2 complex

Organism: Sus scrofa
Source: Gene Ontology annotations
Aspect: cellular component
Evidence codes: IEA electronic annotation

A protein complex that mediates transcriptional silencing of interferon-stimulated genes. In human, it is composed of TASOR2, PPHLN1 and MPHOSPH8.

Genes annotated directly (3):
- MPHOSPH8 (M-phase phosphoprotein 8): part of, IEA
- PPHLN1 (periphilin 1): part of, IEA
- TASOR2 (transcription activation suppressor family member 2): part of, IEA

Identifier: GO:0140286
Parent terms: is a chromatin silencing complex
